Organism: Caenorhabditis elegans
Source: Alliance of Genome Resources curated wild-type expression

Genes expressed here (4):
- hlh-2 (Helix-loop-helix protein hlh-2): (Nematoda Life Stage, immunohistochemistry) PMID:9187144
- egl-18 (Putative transcription factor egl-18): (Nematoda Life Stage, in situ reporter) PMID:11532911
- elt-6 (Transcription factor elt-6): (Nematoda Life Stage, in situ reporter) PMID:11532911
- pes-1 (Forkhead box protein pes-1): (Nematoda Life Stage, in situ reporter) PMID:8162851

Structure: ABalppaaa
embryonic cell
Identifier: WBbt:0006129
Parent terms: is a embryonic cell
